Organism: Homo sapiens
Source: DSigDB
Evidence: approved drug, PubChem bioassay activity

Targets (11):
- ACP1 (acid phosphatase 1): IC50_Mean 19.6 uM
- APOBEC3A (apolipoprotein B mRNA editing enzyme catalytic subunit 3A)
- ARNT (aryl hydrocarbon receptor nuclear translocator)
- CASP6 (caspase 6)
- CTDSP1 (CTD small phosphatase 1): IC50 4.48 uM
- DNMT1 (DNA methyltransferase 1)
- PTPN5 (protein tyrosine phosphatase non-receptor type 5)
- RBBP8 (RB binding protein 8, endonuclease)
- SIX1 (SIX homeobox 1)
- SUMO1 (small ubiquitin like modifier 1): IC50_Mean 6.25 uM
- TACC3 (transforming acidic coiled-coil containing protein 3)

Compound: cefdinir
